# monooxygenase activity

Organism: Escherichia coli K-12
Source: Gene Ontology annotations
Aspect: molecular function
Evidence codes: IDA direct assay; IEA electronic annotation

Catalysis of the incorporation of one atom of molecular oxygen (O2) into the substrate and the reduction of the other atom of O2 to water.

Genes annotated directly (5):
- epmC (EF-P-Lys34 hydroxylase): enables, IDA PMID:22706199
- rutA (pyrimidine monooxygenase RutA): enables, IDA PMID:20400551; IEA
- ubiF (3-demethoxyubiquinol 3-hydroxylase): enables, IEA
- ubiH (2-octaprenyl-6-methoxyphenol 4-hydroxylase): enables, IEA
- ubiI (2-octaprenylphenol 6-hydroxylase): enables, IEA

Further genes annotated to more specific terms (5):
mhpA, paaA, ssuD, yeaW, yeaX

Identifier: GO:0004497
Parent terms: is a oxidoreductase activity
Child terms with annotated genes: 3-demethoxyubiquinol 3-hydroxylase activity (1); oxidoreductase activity, acting on paired donors, with incorporation or reduction of molecular oxygen, NAD(P)H as one donor, and incorporation of one atom of oxygen (7); oxidoreductase activity, acting on paired donors, with incorporation or reduction of molecular oxygen, reduced flavin or flavoprotein as one donor, and incorporation of one atom of oxygen (2)
